Compound: capivasertib
Species: Homo sapiens
Database: Probes & Drugs

Targets (28):
- LIMK2 (LIM domain kinase 2): biochemical pActivity 6.32
- PRKG1 (protein kinase cGMP-dependent 1): biochemical pActivity 6.53
- PKN1 (protein kinase N1): biochemical pActivity 5.8
- PRKAG2 (protein kinase AMP-activated non-catalytic subunit gamma 2): biochemical pActivity 5.57
- PRKACB (protein kinase cAMP-activated catalytic subunit beta): biochemical pActivity 6.62
- PRKCB (protein kinase C beta): biochemical pActivity 5.61
- PRKACA (protein kinase cAMP-activated catalytic subunit alpha): biochemical pActivity 6.41
- PRKCQ (protein kinase C theta): biochemical pActivity 5.37
- LIMK1 (LIM domain kinase 1): biochemical pActivity 6.45
- RET (ret proto-oncogene): biochemical pActivity 5.96
- PRKD3 (protein kinase D3): biochemical pActivity 5.66
- PRKCD (protein kinase C delta): biochemical pActivity 5.55
- ROCK1 (Rho associated coiled-coil containing protein kinase 1): biochemical pActivity 6.24
- PRKCA (protein kinase C alpha): biochemical pActivity 5.76
- MAP3K11 (mitogen-activated protein kinase kinase kinase 11): biochemical pActivity 5.7
- PRKD2 (protein kinase D2): biochemical pActivity 5.65
- PRKAA1 (protein kinase AMP-activated catalytic subunit alpha 1): biochemical pActivity 5.74
- AKT3 (AKT serine/threonine kinase 3): inhibitor; biochemical pActivity 8.1
- PRKAG1 (protein kinase AMP-activated non-catalytic subunit gamma 1): biochemical pActivity 5.61
- CLK4 (CDC like kinase 4): biochemical pActivity 6.29
- GRK2 (G protein-coupled receptor kinase 2): biochemical pActivity 5.31
- AKT2 (AKT serine/threonine kinase 2): inhibitor; biochemical pActivity 8.1; cellular pActivity 8.3
- AKT1 (AKT serine/threonine kinase 1): inhibitor; biochemical pActivity 8.06; cellular pActivity 9.02
- CLK1 (CDC like kinase 1): biochemical pActivity 6.32
- ROCK2 (Rho associated coiled-coil containing protein kinase 2): biochemical pActivity 6.87
- MAP4K3 (mitogen-activated protein kinase kinase kinase kinase 3): biochemical pActivity 5.72
- LATS1 (large tumor suppressor kinase 1): biochemical pActivity 4.85
- FGFR1 (fibroblast growth factor receptor 1): biochemical pActivity 6.06
